# regulation of cell morphogenesis

Organism: Candida albicans SC5314
Source: Gene Ontology annotations
Aspect: biological process
Evidence codes: IEA electronic annotation; IMP mutant phenotype

Any process that modulates the frequency, rate or extent of cell morphogenesis. Cell morphogenesis is the developmental process in which the shape of a cell is generated and organized.

Genes annotated directly (3):
- CMP1 (calcineurin catalytic subunit A): acts upstream of or within, IEA
- CNB1 (calcineurin regulatory subunit B): acts upstream of or within, IEA
- PDE2 (3',5'-cyclic-nucleotide phosphodiesterase): acts upstream of or within, IMP PMID:14617167

Further genes annotated to more specific terms (20):
ARC18, BEM1, CAALFM_C103470CA, CAALFM_C600260WA, CAALFM_C703480WA, CAS4, CBK1, CDC24, CDC42, CKA1, CST20, KIN2, MOB2, PKC1, RAC1, RAS1, RHO1, SAC7, SOG2, VIP1

Identifier: GO:0022604
Parent terms: is a regulation of anatomical structure morphogenesis
Regulates: regulates cell morphogenesis
Child terms with annotated genes: regulation of cell shape (18); positive regulation of cell morphogenesis (1); negative regulation of cell morphogenesis (1); regulation of unidimensional cell growth (3)
